Organism: Homo sapiens
Source: DGIdb

Targets (4):
- FOLH1 (folate hydrolase 1): TTD
- ATP2A1 (ATPase sarcoplasmic/endoplasmic reticulum Ca2+ transporting 1): inhibitor; ChEMBL
- ATP2A3 (ATPase sarcoplasmic/endoplasmic reticulum Ca2+ transporting 3): inhibitor; ChEMBL
- ATP2A2 (ATPase sarcoplasmic/endoplasmic reticulum Ca2+ transporting 2): inhibitor; ChEMBL

Compound: MIPSAGARGIN
